Organism: Homo sapiens
Source: Enrichr library UK Biobank GWAS v1
Set type: genes mapped to variants associated with a trait
Resource: https://www.ukbiobank.ac.uk/tag/gwas/

Genes (51):
ADCY2, AGO4, AP5B1, CATSPERT, CDCA7L, CPXM2, DIO2, DOK6, FHAD1, GPM6B, GRM5, HDAC4, HS3ST5, HSPB3, HYOU1, IFT43, KNCN, LINC01101, LRFN2, LRP1B, MEI4, MEOX1, MPDZ, MRPL33, MRTFA,
MYB, NDRG1, NELL1, NHS, OPRK1, OSTN, OXSR1, PANX1, PARP11, PCDH11X, PTCHD1, PTPRD, RAB28, SARDH, SEMA3D, SGCD, SH2D4B, TBX3, THSD4, TMOD1, TMPRSS11F, TRAK1, TRIM32, TRMT9B, TYRP1,
ZMYM4

Set: Milk chocolate intake 102280
